# Enalapril Action Pathway

Organism: Rattus norvegicus
Source: SMPDB, Enrichment Map gene sets
Note: members projected from human orthologs

Genes (3):
Ace, Agt, Ren

Identifier: SMP0000148
